BSJ-02-162
Homo sapiens, Probes & Drugs

Targets (4):
- CDK4 (cyclin dependent kinase 4): biochemical pActivity 8.5
- CDK6 (cyclin dependent kinase 6): biochemical pActivity 8.1
- CCND3 (cyclin D3): biochemical pActivity 8.1
- CCND1 (cyclin D1): biochemical pActivity 8.5
